Organism: Mus musculus
Source: Enrichr library MGI Mammalian Phenotype Level 4 2024
Set type: genes associated with a phenotype
Resource: http://www.informatics.jax.org/

Genes (185):
Ackr3, Acvrl1, Adam17, Adamts1, Adamts6, Adgra2, Aff4, Ahr, Akt1, Ankrd17, Arhgap28, Arhgap31, Ate1, Atoh7, B9d1, Bbs1, Braf, Brd7, C1galt1c1, Cacna1h, Card14, Casp3, Ccdc134, Cdc42ep1, Cdon,
Champ1, Chd2, Clec1b, Col1a1, Col27a1, Col3a1, Col4a1, Col5a1, Crebbp, Crhr2, Cttn, Cxcr4, Dhcr7, Dicer1, Dll4, Ebf2, Eef1d, Efnb2, Egfl7, Eng, Enpp2, Epor, Epo, Etv2, Fah,
Fbln1, Fbn1, Fbxw7, Fgfr1op2, Flna, Flt1, Foxc2, Foxo1, G6pdx, Gapdh, Gdf2, Gfap, Gipc1, Gna13, Gnptab, Got2, Grhl2, Grip1, Hacd1, Has2, Hey2, Hhex, Hif1a, Hira, Hras,
Hsd17b7, Htt, Ift27, Itga5, Itga7, Itgav, Itgb8, Jag1, Jun, Kat7, Klf2, Krit1, Lactb2, Lama4, Lif, Tbx1, Lox, Maf, Map3k7, Med1, Med13l, Med23, Med24, Mef2c, Meis1,
Mesp1, Mesp2, Mib1, Mir145a, Mllt10, mt-Co1, Myocd, Ncoa6, Ncor2, Ngfr, Nkx2-3, Nog, Noto, Ntf3, Otulin, Pdgfb, Pdgfrb, Per2, Phgdh, Pign, Pigq, Pofut1, Ppp3r1, Pkd1, Pros1,
Psen1, Pthlh, Ptk2, Ptprb, Qki, Rad9a, Rasa1, Rb1, Rbpj, Reck, Rnaseh2b, Rpl10a, S1pr1, Sema5a, Setd2, Sgcb, Sgpl1, Spp1, Shc1, Shox2, Six1, Slc12a5, Slc26a9, Slc2a10, Slit3,
Slk, Smad5, Smn1, Snap25, Snx13, Sos1, Sox18, Ss18, Ssr1, Syk, Tal1, Tbx20, Tcf21, Tcf7l1, Tek, Tgfbr3, Thbs2, THUMPD3-AS1, Tiparp, Tmem216, Tmem231, Tmsb4x, Tnfsf4, Tnip1, Ttn,
Vegfa, Vezf1, Vhl, Vim, Wdfy3, Wnk1, Xbp1, Yap1, Zfand5, ZNF234

Set: Abnormal Blood Vessel Morphology MP:0001614
